microRNA set: negative regulation of branching involved in ureteric bud morphogenesis (GO:0090191)
Species: Mus musculus
Database: miEAA, GO Annotations indirect mature

microRNAs (3):
mmu-miR-20a-5p, mmu-miR-106b-5p, mmu-miR-17-5p
